Organism: Homo sapiens
Source: miEAA, HMDD precursor

microRNAs (9):
- hsa-let-7c
- hsa-mir-1246
- hsa-mir-125b-2
- hsa-mir-146a
- hsa-mir-155
- hsa-mir-27a
- hsa-mir-27b
- hsa-mir-802
- hsa-mir-99a

microRNA set: Down Syndrome
